regulation of smooth muscle cell-matrix adhesion
Bos taurus, Gene Ontology annotations

Any process that modulates the frequency, rate or extent of smooth muscle cell-matrix adhesion.

Identifier: GO:2000097
Parent terms: is a regulation of cell-matrix adhesion
Regulates: regulates smooth muscle cell-matrix adhesion
Child terms with annotated genes: positive regulation of smooth muscle cell-matrix adhesion (1); negative regulation of smooth muscle cell-matrix adhesion (1)
Aspect: biological process
Evidence codes: IEA electronic annotation

Genes annotated directly (1):
- PLAU (plasminogen activator, urokinase): involved in, IEA

Further genes annotated to more specific terms (2):
- APOD (apolipoprotein D)
- EFEMP2 (EGF containing fibulin extracellular matrix protein 2)
